# C16orf42

Organism: Homo sapiens
Source: Enrichr library BioPlex 2017
Set type: proteins that physically interact with the named protein or belong to its complex
Resource: http://bioplex.hms.harvard.edu/

Genes (20):
- SAMTOR (S-adenosylmethionine sensor upstream of mTORC1)
- VWCE (von Willebrand factor C and EGF domains)
- CFAP46 (cilia and flagella associated protein 46)
- TPCN2 (two pore segment channel 2)
- FGL1 (fibrinogen like 1)
- PRICKLE3 (prickle planar cell polarity protein 3)
- P4HA2 (prolyl 4-hydroxylase subunit alpha 2)
- OSER1 (oxidative stress responsive serine rich 1)
- CACNG5 (calcium voltage-gated channel auxiliary subunit gamma 5)
- PSMC3 (proteasome 26S subunit, ATPase 3)
- MEF2A (myocyte enhancer factor 2A)
- REL (REL proto-oncogene, NF-kB subunit)
- GOLPH3 (golgi phosphoprotein 3)
- CAMK2D (calcium/calmodulin dependent protein kinase II delta)
- CCND1 (cyclin D1)
- GFOD1 (Gfo/Idh/MocA-like oxidoreductase domain containing 1)
- RNF34 (ring finger protein 34)
- MAF1 (MAF1 negative regulator of RNA polymerase III)
- MTMR7 (myotubularin related protein 7)
- FOSL2 (FOS like 2, AP-1 transcription factor subunit)
